# negative regulation of intrinsic apoptotic signaling pathway in response to dna damage

Organism: Homo sapiens
Source: Harmonizome dataset GO Biological Process Annotations
Set type: biological process
Association: gene-biological process associations from curated gene annotations
Measurement: association by literature curation

Any process that stops, prevents or reduces the frequency, rate or extent of intrinsic apoptotic signaling pathway in response to DNA damage. (Gene Ontology, GO_1902230)

Genes (27):
ACKR3, BCL2L1, BCL2L12, CCAR2, CD44, CD74, CDKN2D, CLU, CXCL12, ELL3, ING2, KDM1A, MIF, MUC1, PGAP2, SFRP2, SIRT1, SNAI1, SNAI2, TAF9, TAF9B, TMEM161A, TPT1, TRIAP1, TRIM32,
USP47, ZNF385A

Link: http://amigo.geneontology.org/amigo/term/GO:1902230
